GLOBUS PALLIDUS
Homo sapiens, Enrichr library TISSUES Experimental 2025

Set type: genes or proteins expressed in a tissue or cell type
Resource: https://tissues.jensenlab.org/Search

Genes (437):
CCDC92, RPL34, APP, INO80B, NRN1, KIF5C, NPPC, ARL6IP5, RPL35A, DYNLRB1, RPL23, NMNAT2, SOD1, RPS3A, SLF1, SLC25A18, OAT, RIPK2, CWC22, INPP5F, SH3GL2, QDPR, SNAP25, NISCH, ATP5F1B,
MORF4L2, TIMM22, RNF11, EML6, PFKM, NDUFB9, TSPAN7, HTRA1, UCHL1, UBA1, OCIAD1, CYFIP2, TMA7, USP11, RPL39, TERF2IP, HDAC7, PRKACB, STMN4, CPE, CS, PARK7, NDRG3, MAP1B, CALM2,
LZTS1, RPS29, PRDX1, OFD1, SEPTIN7, TMEM130, PRG2, DSTN, TPI1, PPP3CA, BAALC, CLU, GHITM, FAM171A1, TUBA4A, RPL8, ALDH2, TIMM8B, RPL27A, RPS15A, NAP1L3, SCD, ATP6V1F, RPL27, ZNF365,
SNRPD2, COX4I1, TMSB10, TTBK1, PLEKHB1, RPS6, CSRP1, THY1, PCMT1, GRIA2, ARPP19, FTH1, RPLP2, PAGE3, GSTA4, RPS9, TLCD3B, DDX5, MORF4L1, SNX32, H3-5, CBX6, TOMM20, GAP43, AP2A1,
CD63, COX7A2, DNAJC5, SCAND3, NDUFA12, CFB, EIF3CL, UBL5, PLCD3, ATP5F1A, SPARCL1, RPS8, GDI1, GABARAP, RPLP1, PFN2, VIM, EEF1B2, VPS4A, MXRA7, BEX2, NNAT, UQCR10, CALM3, GRTP1,
ALDOC, B2M, ATP5PO, SCG5, OR10G7, CAMK2N2, NSF, MTPN, PCBP1, NDUFA1, GPM6A, NDUFB8, BPHL, GABBR2, RPS11, SERINC1, NUDT12, SNRNP48, RPS28, RPS24, NEFM, YWHAB, EEF1A2, HOPX, RPS23,
EIF4A2, SPATA9, SCOC, PEBP1, DYNC2I2, HNRNPK, DYNLL1, MAPT, MYO18B, RPS19, HSPA5, PPA1, DMTN, ATP1A2, SRP9, RHOB, ATF4, OTUD6B, HSP90AB1, BASP1, ENC1, DDX55, TAGLN3, CIRBP, ARF3,
FAM107A, RPL5, RAB6B, RPS18, ATP2A2, SORL1, AGAP3, ZCRB1, ATP6V1B2, WNT3A, EIF1, RPL30, RGS4, B4GAT1, NME7, CYB5R3, ATP1B2, CLIP3, INA, PCSK1N, ATP6V0D1, DNM1, GOLT1A, EEF2, CLTC,
TPT1, ATP5MK, DPYSL2, RPL11, RPS7, ENO1, PRKAR1A, REC114, SATB1, FAM133A, GPM6B, TUBA1A, NDUFB4, ZNF28, SYT1, S100A10, RPL37, UQCRB, SNAP91, ZNF786, DKK3, ISCU, PKM, NARS1, MAST3,
CALM1, PEA15, COX6A1, VSNL1, FOXO4, RTN4, POGZ, RPL19, ABHD17A, ATP6V0E2, SLC25A6, CNBP, YWHAZ, RPL4, RAB23, PNMA2, RSF1, SLC12A5, OLA1, COX5B, GABARAPL2, RPS15, ATP5F1E, ATP6V0C, KLC1,
PFDN5, BEX3, ATP1B3, NDUFB1, PRAM1, MYL6, RPL37A, SCRN1, RPS26, RPS4X, ATP5PF, SYNGR3, TEX35, GNAQ, GPX4, AP2M1, RPL36A, CRYAB, MGST3, HAX1, MRFAP1, RPL10A, CLSTN1, UQCRQ, NAT16,
IQCC, UQCRH, OAZ1, RTN1, USP48, NGRN, ARNT2, NDFIP1, CHN1, FYRD1, KIAA0513, MTCH1, LONP1, ATP5MJ, NDUFB2, NPM1, HSP90AA1, PHB2, TSPYL1, APOD, SV2A, POMP, MOAP1, TMSB4X, GNB1,
RPL32, AARS1, JUND, EIF4H, ITM2B, SERF1A, RPL6, SLC25A5, NPTX1, FKBP1C, NONO, CXXC1, RPS13, EIF4G2, STMN2, ABAT, MYL12A, RTN3, NDUFC1, SV2B, NDRG1, NUP210L, UBB, HNRNPH2, NDUFAB1,
TSC22D1, RPL9, SYT4, ATP5PB, DDAH1, NDRG2, PLEKHA7, STXBP1, GLUL, COX5A, PJA2, RPS25, DDX39B, ROMO1, SLC1A3, EPB41L5, TCEAL6, TCEAL2, SARAF, COX7B, KMT5C, NELL2, ATP5MC3, PPP2CB, SKP1,
PRKCB, PGAM4, COXFA4, CAMK2N1, NRGN, FAU, ARHGAP21, PYM1, RPS21, S100A9, XPNPEP3, FSCB, OLFM1, TLE5, GIMAP7, RACK1, TF, YWHAH, REEP5, COX6C, TPPP, MT3, TOMM7, PSMB6, RPS5,
LDHA, SPTAN1, CDK2AP1, CYCS, NEDD8, RPS14, YWHAE, SLC6A17, SELENOW, RPL38, RPS27A, SERPINI1, COX6B1, UBC, PPP2R1A, ARL8B, VDAC2, RETSAT, TOMM40, ZMIZ1, SNU13, GJA1, PAQR6, CST3, YWHAQ,
SIRT2, COX8A, UBA52, SFTPA2, NDUFS5, EIF3L, MLF2, ATP5PD, ARV1, CKB, GFAP, SRP14, ARL6IP1, HNRNPA2B1, NDUFB11, RBFOX2, UQCRFS1, PNMA1, ANAPC11, PFKP, KIF23, NDRG4, SLC25A3, AARS2, HINT1,
MAP1LC3B, PLP1, PREPL, ATP6V1G2, TSPAN3, PSMB3, UGP2, RPS16, GTF2I, CELF3, ENO2, HSPA8
